microRNA set: RP5-890O3.9
Species: Homo sapiens
Database: miEAA, NPInter mature

microRNAs (1):
- hsa-miR-106a-3p
